Pathway: type II interferon signaling pathway
Species: Homo sapiens
Database: Rat Genome Database Pathway Ontology annotations
Description: Type II interferon, of which there is only one in humans, binds to distinct receptors that activate the Jak-Stat signaling pathway. It is known as interferon gamma signaling.
Identifier: PW:0000896
Parent terms: is a interferon mediated signaling pathway
Evidence codes: EXP inferred from experiment

Genes annotated directly: EXP from PID (42):
- IL1B (interleukin 1 beta)
- MAPK3 (mitogen-activated protein kinase 3)
- IRF1 (interferon regulatory factor 1)
- CRKL (CRK like proto-oncogene, adaptor protein)
- CAMK2G (calcium/calmodulin dependent protein kinase II gamma)
- JAK2 (Janus kinase 2)
- RAP1A (RAP1A, member of RAS oncogene family)
- AKT1 (AKT serine/threonine kinase 1)
- STAT1 (signal transducer and activator of transcription 1)
- MAP3K11 (mitogen-activated protein kinase kinase kinase 11)
- IRF9 (interferon regulatory factor 9)
- PTGES2 (prostaglandin E synthase 2)
- CALM2 (calmodulin 2)
- SOCS1 (suppressor of cytokine signaling 1)
- MTOR (mechanistic target of rapamycin kinase)
- MAPK1 (mitogen-activated protein kinase 1)
- CEBPB (CCAAT enhancer binding protein beta)
- MAP3K1 (mitogen-activated protein kinase kinase kinase 1)
- PTPN11 (protein tyrosine phosphatase non-receptor type 11)
- PIAS1 (protein inhibitor of activated STAT 1)
- RAPGEF1 (Rap guanine nucleotide exchange factor 1)
- PIK3R1 (phosphoinositide-3-kinase regulatory subunit 1)
- CAMK2B (calcium/calmodulin dependent protein kinase II beta)
- CAMK2A (calcium/calmodulin dependent protein kinase II alpha)
- JAK1 (Janus kinase 1)
- STAT3 (signal transducer and activator of transcription 3)
- MAP2K1 (mitogen-activated protein kinase kinase 1)
- CALM1 (calmodulin 1)
- EP300 (EP300 lysine acetyltransferase)
- PIAS4 (protein inhibitor of activated STAT 4)
- IFNG (interferon gamma)
- PIK3CA (phosphatidylinositol-4,5-bisphosphate 3-kinase catalytic subunit alpha)
- SMAD7 (SMAD family member 7)
- CBL (Cbl proto-oncogene)
- RAP1B (RAP1B, member of RAS oncogene family)
- CASP1 (caspase 1)
- CALM3 (calmodulin 3)
- PRKCD (protein kinase C delta)
- IFNGR1 (interferon gamma receptor 1)
- CAMK2D (calcium/calmodulin dependent protein kinase II delta)
- CREBBP (CREB binding lysine acetyltransferase)
- DAPK1 (death associated protein kinase 1)
